GO term: carbamoyl-phosphate synthase (glutamine-hydrolyzing) activity
Species: Dictyostelium discoideum
Database: Gene Ontology annotations
Description: Catalysis of the reaction: hydrogencarbonate + L-glutamine + 2 ATP + H2O = carbamoyl phosphate + L-glutamate + 2 ADP + phosphate + 2 H+.
Identifier: GO:0004088
Synonyms: carbamoyl phosphate synthase (glutamine-hydrolyzing) activity
Parent terms: is a carbon-nitrogen ligase activity, with glutamine as amido-N-donor
Aspect: molecular function
Evidence codes: IDA direct assay; IEA electronic annotation; ISS sequence or structural similarity

Genes annotated directly (1):
- pyr1-3 (aspartate carbamoyltransferase): enables, IDA PMID:2568162; IEA; ISS
